Organism: Danio rerio
Source: Gene Ontology annotations
Aspect: cellular component
Evidence codes: IEA electronic annotation

Genes annotated directly (1):
- pold2: part of, IEA

Further genes annotated to more specific terms (11):
mad2l2, pola1, pola2, pold3, pold4, pole, pole2, pole4, polg, rev3l, twnk

GO term: DNA polymerase complex
A protein complex that possesses DNA polymerase activity and is involved in template directed synthesis of DNA.
Identifier: GO:0042575
Parent terms: is a transferase complex, transferring phosphorus-containing groups; is a intracellular protein-containing complex
Child terms with annotated genes: alpha DNA polymerase:primase complex (3); gamma DNA polymerase complex (1); epsilon DNA polymerase complex (3); zeta DNA polymerase complex (2); delta DNA polymerase complex (3)
